Organism: Homo sapiens
Source: ChEA3 tissue library, muscle
Content: genes co-expressed with the factor in samples of this tissue

Co-expressed genes (300):
AZIN2, RASSF4, PLEKHG5, MMP11, CEACAM16, KRT80, CH507-42P11.2, MRAS, MYMK, TTC24, TAMALIN, PACSIN1, RAB15, TAS1R1, FOLR1, VASH2, F13A1, PIPOX, BCAS1, ARNT2, DCLK1, CORO7, ADGRA1, SHF, MYOG,
CCNY, AQP3, GPR153, LFNG, UTS2R, GRAMD2B, TNFRSF25, ZNF668, HEYL, CH507-9B2.2, TUBB6, PKP1, SPATS2L, ASH2LP1, TUBA1A, FADS3, ABLIM3, FMNL1, PNPLA3, GPC2, ADAMTS7P3, ADORA1, AIF1L, INPPL1, CDK5R1,
C6orf15, C1QL4, MAP1A, VDR, JPT1, CCDC54, ITGA6, MTSS2, EXOG, THSD1, MAP3K7CL, IGSF23, DLL1, KCNA10, MYBPH, CLIC4, ST8SIA2, NCAM1, NES, CTD-2195M15.1, TTC9, CHRD, HTR3E, MEGF10, IFFO1,
KIF5B, PRUNE2, KLF5, ZBTB7C, ITGA7, RSPH1, PGBD5, RAPSN, RBP1, DMBT1, LZTS1, CASS4, FCHSD2, HHAT, CDK18, COL10A1, FDPS, PURB, PRR5, ADGRG5, WWTR1, LCE3A, EGLN3, IGFBPL1, JAM2,
DOK3, STYK1, SERPINA11, SPRR2G, MFSD2A, CHRM4, CLSTN2, CHRNA1, ELAVL2, AIRE, KREMEN2, PPP1R14B, ENO1P2, AC010878.3, CYRIA, SEMA4C, KCNH1, CDH15, RP11-386I14.3, SHD, SYT8, RAPGEF1, CD82, CSGALNACT2, LDLRAD3,
ITGA4, PEA15, DOK7, CXXC5, IL6RP1, LANCL2, MICAL1, GNAZ, FLVCR2, PLXNA1, SH2D7, MOB1B, CHRNG, PLIN3, BCL2L11, PPIAL4C, TMEM72, PPME1, WDR5, CERKL, MAPK15, FTSJ1, RTN4, NTM, LRRN1,
CHIT1, SERINC2, SYT6, FAM178B, NCKAP5L, SYTL2, USP17L1, CASP3, VAMP5, ADAMTS14, CDK2AP1, S100A16, SETD7, CDC42EP1, TMEM169, ATAT1, TRMT112P5, TRAF4, GDPD5, PSD2, VPS37B, SHISA2, EXOC3L4, L1CAM, SNAPC5P1,
CSDC2, GNAT1, ARHGEF2, EIF2AP4, COL5A3, PLEKHG7, PPM1E, CH507-42P11.8, WNT10A, LSP1, C1orf216, SPARC, RNF11, CYB5B, ARL4D, RP1-186E20.1, BOK, SRP68P3, MAP3K7, CST6, VAX2, RASGRF1, TSPAN33, S100A4, CH507-9B2.1,
OLFML2A, CHST15, LIMS1, PALLD, PPM1F, LMO7, CDH13, SERPINB12, SPACA3, KPRP, CHD3, PRDX6, GOLGA8B, MAL, RGMB, SLC6A17, POSTN, CTDSPL, USP32P3, IGLVI-63, GJD4, MPRIP, MYCL, ADGRG1, TNFSF4,
NCBP2, ATOSB, IGKV1D-22, CABP7, MAMDC2, PLAU, RP1-302G2.5, RHOA, CDV3, AC006130.4, ADAMTS7, SLC44A3, CH507-254M2.5, HIVEP3, CEP170B, RUNX1, C10orf55, PDLIM4, RPS3AP53, RP11-241I20.4, GCNT1P5, BACE2, TRIM16, OLFML2B, KIAA1549,
PXN, IGKV2D-24, DDX5, KCNQ4, RASA1, KRT3, CTNNA1, TUFT1, AHRR, ANKS1A, SFXN3, STK38, VAMP1, NGEF, TMT1B, MAPRE3, AQP5, PORCN, JAM3, CH507-254M2.4, SEPTIN9, PNMA1, MFAP5, TRAV30, RAD23B,
NDST1, AJUBA, LCNL1, SNTB1, RPTN, MICALL1, PARVA, HSPA12A, GABRR1, IL20RA, TBATA, DYNC2I2, NUAK1, DYNC1I2, PRKX, FERMT3, ASB1, SIK1, BGLAP, DEPDC7, STARD13, RNF121, CORO7-PAM16, SCN8A, DTX4

Transcription factor: HES6 (hes family bHLH transcription factor 6)
